X-linked chondrodysplasia punctata 2
Danio rerio, Alliance of Genome Resources disease annotations

A chondrodysplasia puncata that has material basis in mutation in the gene encoding delta(8)-delta(7) sterol isomerase emopamil-binding protein on chromosome Xp11.

Identifier: DOID:0080352
Synonyms: CDPX2; CDPXD; Conradi-Hunermann-Happle Syndrome; Conradi Hunermann Syndrome; Conradi Hünermann Happle syndrome; Conradi Hünermann Syndrome
Parent terms: is a X-linked dominant disease; is a chondrodysplasia punctata
Child terms with annotated genes: chondrodysplasia with platyspondyly, distinctive brachydactyly, hydrocephaly, and microphthalmia (1)
Evidence codes: IEA electronic annotation

Associated genes (1):
- ebp (EBP cholestenol delta-isomerase): implicated via orthology, IEA based on EBP (Hsa)

Further genes annotated to more specific terms (1):
hdac6
